SP110 (SP110 nuclear body protein)
Homo sapiens, ChEA3, Enrichr query co-occurrence library

Content: the 300 genes that most often appear with the factor in gene lists submitted for enrichment analysis

Co-occurring genes (294):
IFIT3, STAT1, SP100, IFIH1, IFIT1, IFI44, PARP9, PARP14, IFIT2, XAF1, ISG15, OAS2, SAMD9L, SEC14L2, DDX60, IRF7, CXCL10, MX1, RIGI, OAS3, IFI35, PSMB9, RSAD2, GBP2, UBE2L6,
OASL, IRF1, EPSTI1, USP18, BST2, PARP12, RTP4, HERC6, PSMB8, DTX3L, IFITM3, IFITM1, CMPK2, MX2, ISG20, OAS1, GBP4, STAT2, IFI44L, TNFSF10, PLSCR1, IRF9, LGALS3BP, NMI, DHX58,
TRIM21, CASP1, RNF213, EIF2AK2, GBP3, HELZ2, SAMHD1, SP140, IFI6, NLRC5, B2M, GBP1, SLFN5, IFI16, SAMD9, LY6E, SEC14L3, IFI27, CD274, GBP5, ZBP1, UBA7, CASP4, LGALS9, CCL5,
CD74, TRIM22, ICAM1, SLC15A3, ZC3HAV1, CCL2, CTSS, AURKB, PML, ZNFX1, MLKL, HERC5, APOL6, CD44, WARS1, TNFAIP3, IFITM2, LAP3, CTSC, ADAR, NCOA3, IRF8, PTPRC, FYB1, TRIM14,
TMEM140, LYN, MT2A, BATF2, PARP10, RAC2, ARHGDIB, TNFSF13B, BIRC3, PSMB10, DDX60L, SRGN, HOOK2, TOX4, ITGB2, LAPTM5, IFIT5, PLEK, THEMIS2, MYD88, TXNIP, TRIM25, DDR2, ATF3, SERPING1,
EGR1, FOS, NAMPT, TLR3, NIBAN1, PXDN, SELL, PHF11, AIM2, IL7R, PSME2, FCER1G, TDRD7, NFKBIA, PLAUR, TGM2, CYBB, CD48, FGL2, LGALS13, NFKBIZ, ZFP36, TAPBP, PMAIP1, TNFRSF1B,
LAMP3, SLC38A1, SOCS3, NCF2, PIK3AP1, HCK, IL1B, CD53, HCLS1, CD68, DRAM1, SOCS1, PTGS2, STAT3, CFB, THBS1, TNFAIP2, CXCR4, TENT5A, BCL3, LCP2, SLAMF7, C3, TLR2, ALOX5AP,
CORO1A, INPP5D, FASN, MAP3K8, IL15RA, ANXA1, SERPINB8, DOCK10, CFLAR, GCH1, GADD45B, IL1RN, KLF6, CDKN1A, FXYD5, SOD2, IFI30, TGFBI, JUNB, IL10RA, CFH, DLEC1, UNC93B1, HMOX1, CD40,
CD38, SAMSN1, SERPINB9, CXCL16, NUPR1, ITM2C, RGS2, VIM, ABCA1, SHISA5, PSME1, SQOR, CEBPB, LSP1, ITGAL, IKZF1, CD86, NT5C3A, CD14, SGK1, TRIM5, CD52, CD69, JAK2, AHNAK,
CXCL11, C3AR1, HOOK3, MPEG1, LGALS1, TIMP1, BHLHE40, CD83, LGALS3, JUN, EMP3, ARHGAP30, LPXN, CALHM6, DOCK2, STOM, ADGRE5, MOV10, CCR1, PFKFB3, TNC, STX11, LITAF, PPM1K, PDE4B,
PNPT1, DUSP5, SERPINE1, MNDA, CYTH4, BCL6, POLR1G, MYO1F, IER3, CSF1, GLIPR2, SEPSECS, RASGRP3, MYOF, CD47, STING1, RIPOR2, ARHGAP25, LY86, ARID5A, RGS1, APBB1IP, CXCL2, IL2RG, VCAN,
CSF2RB, S100A4, GLIPR1, TNF, GPNMB, HSH2D, S100A9, GMPR, TINAGL1, PLAAT4, KLF4, EMP1, ADM, TYROBP, MVP, NPPC, C1QB, ETS1, MYO1G
